Organism: Homo sapiens
Source: Harmonizome dataset HMDB Metabolites of Enzymes
Set type: metabolite
Association: protein-metabolite associations by manual literature curation
Measurement: association by literature curation

Genes (34):
APOC3 CEL CPT2 PLB1 DGAT2 LIPF PNPLA4 APOB PNLIPRP1 CPT1A APOA1 PNPLA3 CETP LIPE APOE MOGAT2 LIPC LIPG MOGAT1 MOGAT3 SLC27A1 LPL APOA4 MGLL MTTP
LIPA P4HB DGAT1 CD36 APOA5 PNLIPRP2 CES1 CPT1B PNLIP

Set: TG(20:5(5Z,8Z,11Z,14Z,17Z)/15:0/22:5(7Z,10Z,13Z,16Z,19Z))
Link: http://www.hmdb.ca/metabolites/HMDB55690
